# cell chemotaxis

Organism: Homo sapiens
Source: Harmonizome dataset GO Biological Process Annotations 2015
Set type: biological process

The directed movement of a motile cell guided by a specific chemical concentration gradient. Movement may be towards a higher concentration (positive chemotaxis) or towards a lower concentration (negative chemotaxis). (Gene Ontology, GO_0060326)

Genes (152):
ADAM8 ADGRE2 AGTR1 ANO6 ARHGEF16 ARHGEF5 ARRB2 AZU1 BCAR1 BIN2 C5 C5AR1 CALCA CCL1 CCL11 CCL13 CCL14 CCL15 CCL16 CCL17 CCL18 CCL19 CCL2 CCL20 CCL21
CCL22 CCL23 CCL24 CCL25 CCL26 CCL27 CCL28 CCL3 CCL5 CCL7 CCL8 CCR1 CCR2 CCR5 CCR6 CCR7 CHGA CKLF CORO1A CORO1B CSF3R CX3CL1 CX3CR1 CXADR CXCL1
CXCL10 CXCL11 CXCL12 CXCL13 CXCL14 CXCL16 CXCL2 CXCL3 CXCL5 CXCL6 CXCL8 CXCL9 CXCR1 CXCR2 CXCR3 CXCR4 DOCK4 EDN1 EDN2 EDN3 EDNRB EGR3 ELMO2 EPHA2 EPHB1
FCER1G FFAR2 FLT1 GAS6 GBF1 HGF HMGB1 HMGB2 HOXB9 HRH1 IFNG IL10 IL16 IL1B IL6 IL6R ITGA1 ITGA9 ITGAM ITGB2 JAML KIT LBP LEF1 LGALS3
LYST MYO9B NCKAP1L NR4A1 NRP1 NUP85 PARVA PDE4B PDE4D PDGFB PDGFRA PDGFRB PF4 PF4V1 PIK3CD PIK3CG PIP5K1A PIP5K1C PLA2G1B PLEKHG5 PLXNB3 PPBP PREX1 PRKCA PTPRO
RAB13 RAC1 RHOG RPS19 S100A12 S100A8 S100A9 SAA1 SAA2 SAA4 SBDS SCG2 SEMA5A SFTPD SPP1 SYK TGFB2 TNFRSF11A TNFSF11 TREM1 TRPM4 VAV1 VAV3 VCAM1 VEGFA
XCL1 XCL2

Link: http://amigo.geneontology.org/amigo/term/GO:0060326
